Organism: Escherichia coli K-12
Source: Gene Ontology annotations
Aspect: molecular function
Evidence codes: NAS non-traceable author statement

Complexes and other annotated entities (1):
- Xylose ABC transporter complex: enables, NAS PMID:26527647

GO term: xylose binding
Binding to the D- or L-enantiomer of xylose.
Identifier: GO:0033222
Parent terms: is a monosaccharide binding
